microRNA set: sodium-dependent L-ascorbate transmembrane transporter activity
Species: Mus musculus
Database: miEAA, miRPathDB GO Molecular function mature

microRNAs (2):
mmu-miR-141-3p, mmu-miR-200a-3p
